Organism: Homo sapiens
Source: DGIdb

Targets (6):
- ABCB1 (ATP binding cassette subfamily B member 1): PharmGKB
- ABCG2 (ATP binding cassette subfamily G member 2 (JR blood group)): PharmGKB
- CCL18 (C-C motif chemokine ligand 18): inhibitor; ChEMBL
- GSR (glutathione-disulfide reductase): NCI
- IL6 (interleukin 6): NCI
- RCE1 (Ras converting CAAX endopeptidase 1): DTC

Compound: LEVOFLOXACIN ANHYDROUS
